Organism: Mus musculus
Source: Enrichr library KOMP2 Mouse Phenotypes 2022
Set type: genes associated with a phenotype
Resource: https://www.mousephenotype.org/

Genes (30):
- Adk (adenosine kinase)
- Arg2 (arginase type II)
- Bbip1 (BBSome interacting protein 1)
- Bmp6 (bone morphogenetic protein 6)
- Calb1 (calbindin 1)
- Ccnd2 (cyclin D2)
- Cer1 (cerberus 1, DAN family BMP antagonist)
- Ddi2 (DNA-damage inducible protein 2)
- Dnase1l2 (deoxyribonuclease 1-like 2)
- Fam221a (family with sequence similarity 221, member A)
- Fam53a (family with sequence similarity 53, member A)
- Fgf14 (fibroblast growth factor 14)
- Krt72 (keratin 72)
- Mfng (MFNG O-fucosylpeptide 3-beta-N-acetylglucosaminyltransferase)
- Mindy1 (MINDY lysine 48 deubiquitinase 1)
- Nisch (nischarin)
- Pabpc4 (poly(A) binding protein, cytoplasmic 4)
- Prss54 (serine protease 54)
- Rnf148 (ring finger protein 148)
- Rnf168 (ring finger protein 168)
- Ropn1l (ropporin 1-like)
- Selenok (selenoprotein K)
- Sik3 (SIK family kinase 3)
- Slc20a2 (solute carrier family 20, member 2)
- Tent5a (terminal nucleotidyltransferase 5A)
- Tpte (transmembrane phosphatase with tensin homology)
- Tram2 (translocating chain-associating membrane protein 2)
- Uchl1 (ubiquitin carboxy-terminal hydrolase L1)
- Wdr37 (WD repeat domain 37)
- Zc2hc1c (zinc finger, C2HC-type containing 1C)

Set: Abnormal Spine Curvature (MP:0004174)
